large ribosomal subunit
Mus musculus, Gene Ontology annotations

The larger of the two subunits of a ribosome. Two sites on the ribosomal large subunit are involved in translation, namely the aminoacyl site (A site) and peptidyl site (P site).

Identifier: GO:0015934
Synonyms: ribosomal large subunit
Parent terms: is a ribosomal subunit
Child terms with annotated genes: organellar large ribosomal subunit (53); cytosolic large ribosomal subunit (59)
Aspect: cellular component
Evidence codes: IBA biological aspect of ancestor; IDA direct assay; IEA electronic annotation; ISA sequence alignment; ISO sequence orthology; ISS sequence or structural similarity

Genes annotated directly (6):
- Rpl4 (ribosomal protein L4): part of, ISO
- Mrpl2 (mitochondrial ribosomal protein L2): part of, ISA PMID:10593885
- Mrpl20 (mitochondrial ribosomal protein L20): part of, IBA
- Rbm3 (RNA binding motif (RNP1, RRM) protein 3): colocalizes with, ISS | part of, ISO
- Rpl27 (ribosomal protein L27): part of, ISS
- Npm1 (nucleophosmin 1): part of, IDA PMID:18809582

Genes annotated directly: part of, IEA (12):
- Gm6133 (predicted gene 6133)
- Mrpl1 (mitochondrial ribosomal protein L1)
- Mrpl15 (mitochondrial ribosomal protein L15)
- Mrpl22 (mitochondrial ribosomal protein L22)
- Mrpl30 (mitochondrial ribosomal protein L30)
- Mrpl32 (mitochondrial ribosomal protein L32)
- Rpl10a (ribosomal protein L10A)
- Rpl13a (ribosomal protein L13A)
- Rpl17 (ribosomal protein L17)
- Rpl26 (ribosomal protein L26)
- Rpl27a (ribosomal protein L27A)
- Rpl8 (ribosomal protein L8)

Further genes annotated to more specific terms (96):
Rpl7a Rpl35a Mrpl48 Rpl13 Mrpl39 Mrpl19 Mrpl4 Rps12 Rpl36a Mrpl17 Gadd45gip1 Rpl21 Rpl19 Rpl12 Uba52 Mrpl37 Mrpl50 Rpl10l Rpl3 Rpl5 Rplp0 Mrpl47 Rpl22 Mrpl44 Rpl15
Rpl7 Mrpl55 Rpl10 Mrpl36 Rpl27rt Rpl32-ps1 Mrpl11 Mrpl58 Mrpl33 Mrpl42 Mrpl12 Rpl29 Rplp2 Mrpl18 Rpl31 Mrpl40 Mrpl27 Mrpl51 Rplp1rt Rpl23a Mrpl24 Rpl9 Rpl18a Rpl11 Mrpl13
Rpl28 Rpl34 Rpl41 Mrpl35 Mrpl16 Mrpl54 Mrpl14 Rpl18 mt-Rnr2 Rpl14 Rpl7l1 Mrpl34 Rpl39l Mrpl57 Mrps30 Mrpl53 Rpl35 Rpl37a Rpl3l Rplp1 Mrpl49 Rpl23 Mrpl38 Mrpl43 Mrpl28
Tifab Mrps18a Zcchc17 Rpl38 Mrpl23 Rpl36 Rpl39 Mrpl52 Mrpl3 Mrpl41 Rpl32 Mrpl21 Rpl37 Rpl30 Rpl24 Gm6525 Mrpl10 Mrpl45 Mrpl46 Mrpl9 Rpl6
